Organism: Homo sapiens
Source: Harmonizome dataset Sanger Dependency Map Cancer Cell Line Proteomics
Set type: cell line
Association: gene-cell line associations by differential expression of genes across cell lines
Measurement: protein expression by mass spectrometry

Higher abundance (100):
DLAT WIPF1 GRB2 ELMO2 IDI1 ITSN2 MAPRE2 DNAJC8 UBE2A MTMR12 BPNT1 WDR37 CHORDC1 RPAP3 PDCL EPS15 RBBP7 NFATC2 LOC105369747 ACADM MBD2 TERF2 STX7 PTPRF BUD13
TRAPPC1 STK4 KIF11 LSM2 CSK RBX1 RPA3 EDARADD DNAJC9 POLR2C ALDOC SWAP70 LOC105369341 MCM3AP HMCES NTF3 CD81 PLEKHF2 SUMO1 YTHDC1 LSM3 POU2AF1 CCDC6 TFAM CRLF3
RBM6 RNF214 PALD1 ARHGAP17 LSM6 PHAX LYRM7 TANK SERPINB9 PPP6R1 TERF2IP TTN CBFB ACAP2 HMMR NRBF2 ZPR1 CENPH MYCBP PTS CEP350 LSM8 TSC1 MASTL DCK
RUVBL2 PPA1 NECAP2 RUVBL1 FAM107B SOD1 GABARAPL2 CDV3 PRPSAP2 PIH1D1 CHRAC1 CHMP4A POLE3 GNB1L NCAPH SUPV3L1 SMC4 EPS15L1 PBK MPHOSPH6 LINC00428 MROH2B METAP2 GRHPR TRAPPC3

Lower abundance (100):
- ABCC1 (ATP binding cassette subfamily C member 1 (ABCC1 blood group))
- ABR (ABR activator of RhoGEF and GTPase)
- ACSF2 (acyl-CoA synthetase family member 2)
- ANK2 (ankyrin 2)
- AP2A1 (adaptor related protein complex 2 subunit alpha 1)
- AP2B1 (adaptor related protein complex 2 subunit beta 1)
- ARSA (arylsulfatase A)
- ATP2A2 (ATPase sarcoplasmic/endoplasmic reticulum Ca2+ transporting 2)
- ATP6AP2 (ATPase H+ transporting accessory protein 2)
- BAP1 (BRCA1 associated deubiquitinase 1)
- BARHL1 (BarH like homeobox 1)
- C17orf75 (chromosome 17 open reading frame 75)
- CDC34 (cell division cycle 34, ubiquitin conjugating enzyme)
- CENPB (centromere protein B)
- CLP1 (cleavage factor polyribonucleotide kinase subunit 1)
- CNOT12 (CCR4-NOT transcription complex subunit 12)
- CORO1C (coronin 1C)
- COX7A2L (cytochrome c oxidase subunit 7A2 like)
- CPOX (coproporphyrinogen oxidase)
- CTSD (cathepsin D)
- DDOST (dolichyl-diphosphooligosaccharide--protein glycosyltransferase non-catalytic subunit)
- DHX15 (DEAH-box helicase 15)
- DUSP12 (dual specificity phosphatase 12)
- EHMT2 (euchromatic histone lysine methyltransferase 2)
- ERAL1 (Era like 12S mitochondrial rRNA chaperone 1)
- ERLEC1 (endoplasmic reticulum lectin 1)
- FLNA (filamin A)
- FMNL2 (formin like 2)
- GALNT2 (polypeptide N-acetylgalactosaminyltransferase 2)
- GATM (glycine amidinotransferase)
- GLT8D1 (glycosyltransferase 8 domain containing 1)
- GLUL (glutamate-ammonia ligase)
- GNG10 (G protein subunit gamma 10)
- GNL3 (G protein nucleolar 3)
- GOLGA5 (golgin A5)
- HACD3 (3-hydroxyacyl-CoA dehydratase 3)
- HACL2 (2-hydroxyacyl-CoA lyase 2)
- HADHA (hydroxyacyl-CoA dehydrogenase trifunctional multienzyme complex subunit alpha)
- HADHB (hydroxyacyl-CoA dehydrogenase trifunctional multienzyme complex subunit beta)
- HCCS (holocytochrome c synthase)
- HDAC2 (histone deacetylase 2)
- HMGCR (3-hydroxy-3-methylglutaryl-CoA reductase)
- HSDL2 (hydroxysteroid dehydrogenase like 2)
- IFIT5 (interferon induced protein with tetratricopeptide repeats 5)
- IGF2R (insulin like growth factor 2 receptor)
- INTS4 (integrator complex subunit 4)
- KTN1 (kinectin 1)
- LMF2 (lipase maturation factor 2)
- LMNA (lamin A/C)
- LRPPRC (leucine rich pentatricopeptide repeat containing)
- MAPKAPK5 (MAPK activated protein kinase 5)
- MED28 (mediator complex subunit 28)
- MMGT1 (membrane magnesium transporter 1)
- MRPL10 (mitochondrial ribosomal protein L10)
- MRPL15 (mitochondrial ribosomal protein L15)
- MRPS18A (mitochondrial ribosomal protein S18A)
- MRPS30 (mitochondrial ribosomal protein S30)
- NFXL1 (nuclear transcription factor, X-box binding like 1)
- NIFK (nucleolar protein interacting with the FHA domain of MKI67)
- NPEPL1 (aminopeptidase like 1)
- NR1I3 (nuclear receptor subfamily 1 group I member 3)
- OAT (ornithine aminotransferase)
- OPA1 (OPA1 mitochondrial dynamin like GTPase)
- ORC1 (origin recognition complex subunit 1)
- PALS1 (protein associated with LIN7 1, MAGUK p55 family member)
- PDIA6 (protein disulfide isomerase family A member 6)
- PHIP (PHIP subunit of CUL4-Ring ligase complex)
- PIGK (phosphatidylinositol glycan anchor biosynthesis class K)
- POLG (DNA polymerase gamma, catalytic subunit)
- PRDM10 (PR/SET domain 10)
- PREB (prolactin regulatory element binding)
- PRP4K (pre-mRNA processing factor kinase PRP4K)
- RAB10 (RAB10, member RAS oncogene family)
- RAB1A (RAB1A, member RAS oncogene family)
- RALY (RALY heterogeneous nuclear ribonucleoprotein)
- RBBP6 (RB binding protein 6, ubiquitin ligase)
- RDX (radixin)
- RHOT2 (ras homolog family member T2)
- RPN2 (ribophorin II)
- RRP7A (ribosomal RNA processing 7 homolog A)
- SCYL1 (SCY1 like pseudokinase 1)
- SGPL1 (sphingosine-1-phosphate lyase 1)
- SLC12A4 (solute carrier family 12 member 4)
- SLC25A24 (solute carrier family 25 member 24)
- SLC29A2 (solute carrier family 29 member 2)
- STOML2 (stomatin like 2)
- STT3B (STT3 oligosaccharyltransferase complex catalytic subunit B)
- TBL2 (transducin beta like 2)
- TIMP1 (TIMP metallopeptidase inhibitor 1)
- TPCN1 (two pore segment channel 1)
- TRIM24 (tripartite motif containing 24)
- TRRAP (transformation/transcription domain associated protein)
- UAP1L1 (UDP-N-acetylglucosamine pyrophosphorylase 1 like 1)
- UCK2 (uridine-cytidine kinase 2)
- UHRF2 (ubiquitin like with PHD and ring finger domains 2)
- USF2 (upstream transcription factor 2, c-fos interacting)
- VPS45 (vacuolar protein sorting 45 homolog)
- ZCCHC3 (zinc finger CCHC-type containing 3)
- ZMYND8 (zinc finger MYND-type containing 8)
- ZNF292 (zinc finger protein 292)

Gene set: HT
cell line derived from B-Cell Non-Hodgkin's Lymphoma Metastasis (Cell Model Passports, SIDM00661)
Link: https://cellmodelpassports.sanger.ac.uk/passports/SIDM00661
